GO term: peptide 2-hydroxyisobutyryltransferase activity
Species: Bos taurus
Database: Gene Ontology annotations
Description: Catalysis of the reaction: 2-hydroxyisobutyryl-CoA + lysine in peptide = CoA + N-2-hydroxyisobutyryl-lysine-peptide.
Identifier: GO:0106226
Parent terms: is a acyltransferase activity, transferring groups other than amino-acyl groups
Aspect: molecular function
Evidence codes: IEA electronic annotation

Genes annotated directly (1):
- KAT5 (lysine acetyltransferase 5): enables, IEA
